# BSX (brain specific homeobox)

Organism: Homo sapiens
Source: ChEA3 tissue library, retina
Content: genes co-expressed with the factor in samples of this tissue

Co-expressed genes (300):
FTHL18P, RP11-339A11.3, TRBV18, LRRC34P2, RPS21P8, VN1R104P, CTA-150C2.20, RP4-639J15.2, RP5-1128N12.2, OR4A15, AF228730.13, IGLV2-34, RP11-65B23.5, OR5D3, KRTAP20-1, RP11-542E6.3, RP11-260A9.1, TSPY6P, KRTAP9-12P, RP11-1H8.6, CYP4A43P, SAPCD2P4, RNFT1P2, DEFB105B, RP11-554D14.5,
RP11-20D14.4, PNMA6B, RP11-932O9.3, RP11-1396O13.15, RP11-866E20.1, RP11-361M10.4, RPS3AP1, FAM8A2P, SRGNP1, AC152010.1, GALNT9, MTND4LP16, RP11-419N10.6, SEPTIN14P24, TSPY14P, ZNF114P1, AC084121.14, HRH3, CYB561, AC005609.2, RP11-554D14.1, ECE2, LCN1P1, FTH1P26, OR10B1P,
GUCA2B, AC079354.6, HIPK4, CD7, IGKV2OR2-8, SYT2, TTC39A, RP11-126O22.9, TRBV7-5, RFPL1, LCE2D, REXO1L6P, IGKV1-22, RP11-126O22.1, ARL2BPP1, VSNL1, AC103563.6, OR6C73P, IGHV3-22, RP11-528A4.3, SOCS2P1, SV2C, RP11-126O22.4, LGI3, RP11-126O22.6,
FAM47A, INPP5J, PRAMEF35P, ZNF519P2, AC136616.3, RP11-126O22.5, RP11-126O22.3, FTH1P14, KCTD17, DEFB106B, SLC20A1P2, TRBV12-2, OR4S1, AC079325.5, RP11-126O22.10, RP11-126O22.7, NT5M, RP11-126O22.11, RP11-126O22.8, RP11-126O22.2, RP4-775C13.3, GRIN2A, RP11-554D14.4, GPR12, AKAIN1,
TUNAR, HS6ST3, FTHL17, RP1-90J4.2, RP11-809F4.4, RP11-432M8.2, MTCO1P49, IGHVIII-38-1, OR4C49P, PIEZO1P1, RP11-432L12.1, RP11-810K23.7, RP4-608O15.4, PPP1R26P2, SCN1A, TRIM37, VAMP1, KRTAP4-2, SPATA31E2P, NMNAT1P2, LGALS13, KCNC2, CSHL1, CT47A11, CYP2C56P,
GRIN1, KRABD5P1, OR8V1P, OR5M7P, FBLL1, RP1-20N18.10, FAM166AP2, C11orf97, CARMIL2, B4GALNT2P1, RP11-93O14.1, PTH1R, RP11-81M19.1, RP11-536C10.5, NDRG4, NEFL, AC006989.2, EEF1A2, OR4K6P, ATP13A2, RP11-143H17.1, NT5C1A, ACE, RGS7BP, UNC5A,
RAB37, ABCD1P2, NEK4P3, CPLX1, CACNA1G, LRRC14B, GSG1L2, SIGLEC27P, RP1-276J11.2, RP11-769N22.2, MBD3L3, RP1-37N7.5, PRKAR1B, TRPM2, IGHVIII-13-1, STX1B, RIMS4, SIAH3, CTD-2195M18.2, SEZ6, MAP1A, KRT16P5, C5orf52, RP11-96C23.12, TRAV1-2,
CLEC2L, RP11-373F14.2, AC104651.3, RP11-390F10.3, STK32C, FGF12, CASKIN1, SCN1B, SPTB, AC119403.1, MFSD6, IGHV3-33-2, RP11-110F24.1, RP3-477M7.6, PHF24, MCF2, AMPD3, HCN2, MYADML2, KCNA2, KIF19, RGS6, MTND4LP19, RP11-529J17.1, MGAT2P1,
KCNAB2, MEIOB, IGHVII-30-1, HMGB1P13, CTIF, DLGAP1, DYNC1I1, RP11-745K9.2, KCNA1, DUSP3, ABCA3, IGFL1P2, GOLGA2P1, SP9, RARRES2P2, SLC45A1, TCF15, MAPK8IP2, VWC2, LANCL3, AC092568.1, DMTN, GXYLT1P2, SYNGR3, MRGPRG,
GTF2IP22, CSKMT, IGLVIVOR22-1, DSCR4, RP11-1109M24.12, PRAME, CACNG2, OR51D1, FFAR3, SPOCK2, RP11-131M6.1, ZNF705CP, RP11-386I14.2, RP11-50I19.1, CRELD2, NLRP9, RIMKLA, NTSR1, PNMA6A, RP11-174O3.4, ADAP1, HAPLN4, C2orf69P3, IGLC4, TM6SF1,
AC055876.1, UBE2Q2P10, NCDN, RP11-383B24.3, NIFKP2, RP11-566K19.11, ARHGDIG, TUBA4A, GPR158, ENTPD3, ASCL4, IGHJ6, FAM163B, REPS2, SYNDIG1L, PRMT8, RAB17, OR4C2P, SDR42E1P2, ASMT, RP11-197O8.1, PPP2R2C, RP11-118M12.2, SCRT1, GAST,
PERM1, HBQ1, RP11-777B9.5, FBXO41, PPP1R27, NPW, SLC20A1P3, GOT1, OR6N1, RP11-586K12.5, SULT4A1, OR11N1P, PIGZ, RAC3, NEBL, SLC17A6, RP11-1396O13.13, SPTSSB, SSX11P, YWHAH, ATP6V1C1, SNPH, PCNX2, PLCB1, C20orf202
